Organism: Rattus norvegicus
Source: Gene Ontology annotations
Aspect: cellular component
Evidence codes: IBA biological aspect of ancestor; IEA electronic annotation; ISO sequence orthology; ISS sequence or structural similarity

Genes annotated directly (9):
- U2af2 (U2 small nuclear RNA auxiliary factor 2): colocalizes with, IEA | part of, ISO
- Prpf19 (pre-mRNA processing factor 19): part of, IEA; ISS; IBA; ISO
- Plrg1 (pleiotropic regulator 1): part of, IBA; ISO
- Polr2a (RNA polymerase II subunit A): part of, ISO
- Cwc15 (CWC15 spliceosome-associated protein): part of, ISO
- Bcas2 (BCAS2, pre-mRNA processing factor): part of, IBA; IEA; ISO
- Hspa8 (heat shock protein family A (Hsp70) member 8): part of, ISS; ISO
- Cdc5l (cell division cycle 5-like): part of, IEA; ISS; IBA; ISO
- Ctnnbl1 (catenin, beta like 1): part of, ISS; IBA; ISO

Genes annotated directly: part of, IBA (5):
Crnkl1, Isy1, Rbm22, Syf2, Xab2

GO term: Prp19 complex
A protein complex consisting of Prp19 and associated proteins that is involved in the transition from the precatalytic spliceosome to the activated form that catalyzes step 1 of splicing, and which remains associated with the spliceosome through the second catalytic step. It is widely conserved, found in both yeast and mammals, though the exact composition varies. In S. cerevisiae, it contains Prp19p, Ntc20p, Snt309p, Isy1p, Syf2p, Cwc2p, Prp46p, Clf1p, Cef1p, and Syf1p.
Identifier: GO:0000974
Parent terms: is a protein-containing complex
